Disease: congenital hemolytic anemia
Species: Rattus norvegicus
Database: Alliance of Genome Resources disease annotations
Description: Hemolytic anemia due to various intrinsic defects of the erythrocyte.
Identifier: DOID:589
Synonyms: ANEMIA, NEONATAL HEMOLYTIC, FATAL AND NEAR-FATAL; congenital hemolytic anaemia; congenital hemolytic anemias; FAMILIAL HEMOLYTIC ANEMIA; hereditary hemolytic anaemia; Hereditary Hemolytic Anemia
Parent terms: is a physical disorder; is a hemolytic anemia
Child terms with annotated genes: overhydrated hereditary stomatocytosis (1); dehydrated hereditary stomatocytosis (3); X-linked congenital hemolytic anemia (1); hereditary spherocytosis (16); congenital dyserythropoietic anemia (10); hereditary elliptocytosis (5); hemoglobinopathy (75); congenital nonspherocytic hemolytic anemia (19); glucosephosphate dehydrogenase deficiency (5)
Evidence codes: IEA electronic annotation

Associated genes (7):
- Hbbl1 (hemoglobin subunit beta like 1): implicated via orthology, IEA based on HBB (Hsa)
- Hbb-b1 (hemoglobin, beta adult major chain): implicated via orthology, IEA based on HBB (Hsa)
- Slc4a1 (solute carrier family 4 member 1 (Diego blood group)): implicated via orthology, IEA based on SLC4A1 (Hsa)
- Hbb-bt (hemoglobin, beta adult t chain): implicated via orthology, IEA based on HBB (Hsa)
- Gpi (glucose-6-phosphate isomerase): implicated via orthology, IEA based on GPI (Hsa)
- Gsr (glutathione-disulfide reductase): marker via orthology, IEA based on GSR (Hsa)
- Rhd (Rh blood group, D antigen): implicated via orthology, IEA based on RHCE (Hsa)

Further genes annotated to more specific terms (109):
- Ackr1 (atypical chemokine receptor 1 (Duffy blood group))
- Add2 (adducin 2)
- Ak1 (adenylate kinase 1)
- Alad (aminolevulinate dehydratase)
- Alb (albumin)
- Ammecr1 (AMMECR nuclear protein 1)
- Ank1 (ankyrin 1)
- Apob (apolipoprotein B)
- Apoe (apolipoprotein E)
- Atp11c (ATPase phospholipid transporting 11C)
- Atrx (ATRX, chromatin remodeler)
- Bcl11a (BCL11 transcription factor A)
- C3 (complement C3)
- Cd36 (CD36 molecule)
- Cd40lg (CD40 ligand)
- Cdan1 (codanin 1)
- Cdin1 (CDAN1 interacting nuclease 1)
- Cfb (complement factor B)
- Col1a1 (collagen type I alpha 1 chain)
- Cttn (cortactin)
- Cyb5a (cytochrome b5 type A)
- Cyb5r1 (cytochrome b5 reductase 1)
- Cyb5r2 (cytochrome b5 reductase 2)
- Cyb5r3 (cytochrome b5 reductase 3)
- Cyp2c24 (cytochrome P450, family 2, subfamily c, polypeptide 24)
- Cyp2c55 (cytochrome P450, family 2, subfamily c, polypeptide 55)
- Cyp2c6 (cytochrome P450, family 2, subfamily C, polypeptide 6)
- Cyp2c66 (cytochrome P450, family 2, subfamily c, polypeptide 66)
- Diaph3 (diaphanous-related formin 3)
- Epb41 (erythrocyte membrane protein band 4.1)
- Epb42 (erythrocyte membrane protein band 4.2)
- Ephb4 (EPH receptor B4)
- F2 (coagulation factor II, thrombin)
- F3 (coagulation factor III, tissue factor)
- G6pd (glucose-6-phosphate dehydrogenase)
- Gata1 (GATA binding protein 1)
- Gch1 (GTP cyclohydrolase 1)
- Gclc (glutamate-cysteine ligase, catalytic subunit)
- Gh1 (growth hormone 1)
- Gpx1 (glutathione peroxidase 1)
- Gss (glutathione synthetase)
- Gstm1 (glutathione S-transferase mu 1)
- Gstm2 (glutathione S-transferase mu 2)
- Gstt1 (glutathione S-transferase theta 1)
- Hamp (hepcidin antimicrobial peptide)
- Hba-a1 (hemoglobin alpha, adult chain 1)
- Hba-a2 (hemoglobin alpha, adult chain 2)
- Hba-a3 (hemoglobin alpha, adult chain 3)
- Hbe1 (hemoglobin subunit epsilon 1)
- Hbe2 (hemoglobin, epsilon 2)
- Hbg1 (hemoglobin subunit gamma 1)
- Hbs1l (HBS1-like translational GTPase)
- Hfe (homeostatic iron regulator)
- Hk1 (hexokinase 1)
- Hmbs (hydroxymethylbilane synthase)
- Hmox1 (heme oxygenase 1)
- Hp (haptoglobin)
- Ifng (interferon gamma)
- Igfbp3 (insulin-like growth factor binding protein 3)
- Il10 (interleukin 10)
- Il1a (interleukin 1 alpha)
- Il1b (interleukin 1 beta)
- Il6 (interleukin 6)
- Ins1 (insulin 1)
- Ins2 (insulin 2)
- Kcnn4 (potassium calcium-activated channel subfamily N member 4)
- Kif23 (kinesin family member 23)
- Klf1 (KLF transcription factor 1)
- Lbr (lamin B receptor)
- Lpin2 (lipin 2)
- Man2a1 (mannosidase, alpha, class 2A, member 1)
- Mbl2 (mannose binding lectin 2)
- Mdfic (MyoD family inhibitor domain containing)
- Mthfr (methylenetetrahydrofolate reductase)
- Nos3 (nitric oxide synthase 3)
- Nppb (natriuretic peptide B)
- Nt5c3a (5'-nucleotidase, cytosolic IIIA)
- Pecam1 (platelet and endothelial cell adhesion molecule 1)
- Pgf (placental growth factor)
- Piezo1 (piezo-type mechanosensitive ion channel component 1)
- Piezo2 (piezo-type mechanosensitive ion channel component 2)
- Pklr (pyruvate kinase L/R)
- Pon1 (paraoxonase 1)
- Ppp1r15a (protein phosphatase 1, regulatory subunit 15A)
- Racgap1 (Rac GTPase-activating protein 1)
- Rhag (Rh-associated glycoprotein)
- RT1-B (RT1 class II, locus B)
- RT1-Bb (RT1 class II, locus Bb)
- Sec23a (SEC23 A, COPII component)
- Sec23b (SEC23 B, COPII component)
- Sftpa1 (surfactant protein A1)
- Slc4a10 (solute carrier family 4 member 10)
- Slc4a11 (solute carrier family 4 member 11)
- Slc4a2 (solute carrier family 4 member 2)
- Slc4a3 (solute carrier family 4 member 3)
- Slc4a4 (solute carrier family 4 member 4)
- Slc4a5 (solute carrier family 4 member 5)
- Slc4a7 (solute carrier family 4 member 7)
- Slc4a8 (solute carrier family 4 member 8)
- Slc4a9 (solute carrier family 4 member 9)
- Spta1 (spectrin, alpha, erythrocytic 1)
- Sptb (spectrin, beta, erythrocytic)
- Tert (telomerase reverse transcriptase)
- Tgfb1 (transforming growth factor, beta 1)
- Tnf (tumor necrosis factor)
- Tpi1 (triosephosphate isomerase 1)
- Tpi1l1 (triosephosphate isomerase 1 like 1)
- Tpi1l2 (triosephosphate isomerase 1 like 2)
- Vegfa (vascular endothelial growth factor A)
